# ATOH7 (atonal bHLH transcription factor 7)

Organism: Homo sapiens
Source: ChEA3 tissue library, lung
Content: genes co-expressed with the factor in samples of this tissue

Co-expressed genes (300):
PHOX2B, NEUROG1, PDC, NPS, DCT, IMPG2, TLX2, ASS1P11, NEFM, MYH6, OTX2, RBP3, PLPPR5, UBTFL2, INSM2, AMER2, AGL, MAB21L1, RP11-846F4.14, RTN1, BARHL2, RXRG, ARHGAP36, EPHA8, RNASEH1P1,
POU3F4, PLA2G12B, CTD-2012B7.1, GNB3, CAMKV, NSG2, SYP, CDHR1, MAGEA11, CACNG5, RHBDL3, HPCA, RP11-366M4.14, DNMT3L, ATP1A3, AC096949.1, UBTFL1, MMD2, DACH2, CCDC144NL, PAGE1, CABP2, UBTFL7, CCDC177, NEFH,
CBLN1, SLC38A5, ISL2, SLC35F4, CELF3, CITED1, GUCY2D, OTOP3, EGFLAM, AC254952.1, NTN3, DDN, GPR62, GAGE12C, GAGE12D, ELSPBP1, RP11-261B23.1, OIT3, TAFA4, PYY, VAT1L, NEFL, MYC, DISP3, ESRRG,
CCT7P2, RGS9BP, CNTFR, TULP1, AC243790.1, GAP43, AIPL1, NUDT11, DQX1, CPLX1, IGSF11, HTR6, CCDC92B, BLMH, SALL1, GJA10, NALF2, LHX4, KIRREL2, RBFOX1, SCRT1, BEND4, HCRTR2, SLC6A15, NPAS1,
IGF2BP1, CHRND, ARR3, CHERP, CDK8, XPO4, UBTFL6, IPO7P1, EFS, LRFN1, HSP90AB1, CDH22, RP11-344E13.1, SYN2, NEPNP, SULT4A1, EYA2, SCML2, PABPN1, CACNA1F, XPO5, NRG2, LOC102724560, WASF3, E2F3,
CERS1, TAL2, RRP1B, SNRPEP6, FAM43B, STMN1, KDM1A, RNASEH1P2, RPSAP53, RD3, ADCYAP1R1, ELOVL2, NASP, PHF21B, SLC22A8, TCF15, TRAP1, GTPBP3, LNP1, FANCA, CKMT1B, C1QTNF4, CHAT, RAD54L, ZBTB12,
CADPS, HRH3, FASTKD1, TUBB, NAA30, PPAT, AURKB, DLG4, SCG3, RIPPLY2, SSBP3, GDF1, GABRQ, EZH2, POLA1, POLR2D, IGSF21, RFC3, KREMEN2, CEP85, PUS7, MYBBP1A, NXNL1, KCNK12, SLIT1,
RCC1, WRAP53, ANKRD13B, PCARE, RRP9, CTPS1, KIFC1, ARMC6, DAP3, PCBP4, UBE2T, NUCLEOLIN, LRFN2, FBXO10, RNGTTP1, CALR3, CDCA8, PLK1, DLL3, NOC2L, ZDHHC22, PSD, PHYHIPL, KRT18P6, NPTX2,
KLRG2, ABCF1, TAF4B, CDCA3, FIGN, RPSAP22, NCAPH, WDR4, PELI2, SYCP2L, DNAJC11, WDR3, CACNA1B, HPDL, KCNH4, KCNC1, CENPV, EFNB3, UGT3A2, ATXN7L2, POLR1B, RGS7, CYP4F27P, PKMYT1, NOP2,
GPR19, CIP2A, BSN, ENO1P4, GATA4, TROAP, HNRNPA2B1, PTCD3, PDHA1, SINHCAF, ISYNA1, GAGE12H, SRSF10, POLD1, WBP11, TMEM198, KIAA1755, INHBC, RAD51AP1, CRHR1, RMND1, DAB1, PUS1, SMARCD1, RP11-109L13.5,
TTLL4, DHDDS, DHX37, MSH2, KLHDC8A, AMER1, MAGEA12, TWNK, RP11-474G23.1, SPSB4, RRM2, ELAVL4, HNRNPA1, SLC16A1, ASIP, DDX12P, LBX1, SMG5, SAFB, GPHN, CLN6, AC006486.9, CAD, PITX3, RP11-22B23.1,
TEDC2, MED25, OR10AE3P, CTD-2139B15.1, WDR77, LRPPRC, GRIK3, STMN2, SRPK1, SSB, CDC25A, RP11-49P4.7, SART3, EXOSC10, BEX1, NUP88, CDC6, PRIM1, KLHL23, ANKRD63, TRMT11, VAX2, PFDN6, CHRNB2, PARP1
